Organism: Mus musculus
Source: MSigDB 2026.2.Mm, Mammalian Phenotype Ontology

Members (42):
- Pparg (peroxisome proliferator activated receptor gamma)
- Steap4 (STEAP family member 4)
- Serpina3c (serine (or cysteine) peptidase inhibitor, clade A, member 3C)
- Abhd15 (abhydrolase domain containing 15)
- E2f1 (E2F transcription factor 1)
- Mark3 (MAP/microtubule affinity regulating kinase 3)
- Ank2 (ankyrin 2, brain)
- Prkcq (protein kinase C, theta)
- Pik3r1 (phosphoinositide-3-kinase regulatory subunit 1)
- Itprid2 (ITPR interacting domain containing 2)
- Jmjd8 (jumonji domain containing 8)
- Mark2 (MAP/microtubule affinity regulating kinase 2)
- Col5a3 (collagen, type V, alpha 3)
- Ehd2 (EH-domain containing 2)
- Slc2a4 (solute carrier family 2 (facilitated glucose transporter), member 4)
- Mad2l1bp (MAD2L1 binding protein)
- Tlr2 (toll-like receptor 2)
- Bbs12 (Bardet-Biedl syndrome 12)
- Nr1d1 (nuclear receptor subfamily 1, group D, member 1)
- Cd36 (CD36 molecule)
- C2cd5 (C2 calcium-dependent domain containing 5)
- Foxa3 (forkhead box A3)
- Trarg1 (trafficking regulator of GLUT4 (SLC2A4) 1)
- Sesn2 (sestrin 2)
- Acot11 (acyl-CoA thioesterase 11)
- Trip10 (thyroid hormone receptor interactor 10)
- Foxk2 (forkhead box K2)
- Prkca (protein kinase C, alpha)
- Ptpn11 (protein tyrosine phosphatase, non-receptor type 11)
- Crtc2 (CREB regulated transcription coactivator 2)
- Fabp5 (fatty acid binding protein 5, epidermal)
- Sik2 (salt inducible kinase 2)
- Ins2 (insulin II)
- Tnks2 (tankyrase, TRF1-interacting ankyrin-related ADP-ribose polymerase 2)
- Npy1r (neuropeptide Y receptor Y1)
- Cebpa (CCAAT/enhancer binding protein alpha)
- Gatm (glycine amidinotransferase (L-arginine:glycine amidinotransferase))
- Plin5 (perilipin 5)
- Akt2 (Akt serine/threonine kinase 2)
- Stra6 (stimulated by retinoic acid gene 6)
- Tbc1d4 (TBC1 domain family, member 4)
- Abhd6 (abhydrolase domain containing 6)

Set: MP_ABNORMAL_ADIPOCYTE_GLUCOSE_UPTAKE
anomaly in the ability of adipocytes to take in glucose
Exact source: MP:0004185
